ZNF512B (zinc finger protein 512B)
Homo sapiens, ChEA3 tissue library, osteoblast

Content: genes co-expressed with the factor in samples of this tissue

Co-expressed genes (300):
OSBPL7, CRAMP1, AHDC1, ERBB2, KMT2B, SUN1, DUSP8P5, SLC12A9, WDR6, BAZ2A, YTHDF1, MBD1, ASB16, PHF2, GBA2, NEURL4, ZNF764, PLXNB1, SRRM2, C15orf62, PPIL2, WDR91, INPPL1, TAF1C, CCDC120,
ATXN1L, MSL1, DGKD, USP20, MMP25, BRD4, RAF1, GPRASP1, PRRC2B, TRAPPC14, KMT2D, NFRKB, ZNF783, GGA3, MUM1, ATN1, FHIP2B, SEMA4G, LTB4R2, ACAP3, SEMA6C, COL16A1, ZNF276, TNRC6A, NADK,
ARHGEF17, PLD2, CREBBP, STK36, PHF8, ZNF362, DGKQ, RP4-583P15.15, ADCY6, STIMATE-MUSTN1, TAOK2, MARVELD1, NUMBL, TRAF1, MINK1, NPR2, IFFO1, DAG1, PGAP3, RTEL1-TNFRSF6B, SETD1B, MAML1, HDAC7, RANBP10, NBEAL2,
RBM5, TMEM175, ATP2A2, DMPK, TBC1D10C, N4BP1, PI4KB, DENND4B, AMER1, CNOT12, ARID1A, MLLT6, CTC-281F24.5, CNTNAP1, DVL3, TRIM3, APP, SIN3B, NXF1, DMWD, RTL10, AJUBA, STRIP1, LPAR2, SLC7A6,
TECPR2, AC093838.4, PAN2, ZNF319, LRRC75B, SYN1, DGCR2, ADAMTS10, SMARCD3, GFOD3P, CRTC3, LTB4R, SUGP2, ABCD1, PHF12, CCNL2, CICP16, TAFAZZIN, MARCHF6, AGAP4, GNB3, JMJD7-PLA2G4B, PHKA2, CLDN15, ANGEL1,
BTN2A3P, ATG16L1, ZBTB40, GMIP, FBRSL1, RBMS2, FAN1, USP21, TMEM8B, PRR12, SUSD6, LRCH4, PUM1, HP1BP3, PRPF40B, AC000078.5, AKAP17A, ZC3H7B, TUBGCP6, KAT2A, SPG7, MAU2, ANKRD13B, ACIN1, DAGLA,
RSAD1, LTBP3, IZUMO4, PKDCC, TNPO2, OVGP1, PDPK1, GIGYF1, ZNF251, ASAP1, CUEDC1, AREL1, STX16, LZTR1, RP5-966M1.6, CLK2, PYGO2, INPP5E, ANAPC2, CES4A, RGL4, GPATCH8, FAM229A, TM9SF4, AGER,
PIGG, VPS9D1, ZNF182, SFSWAP, DDX5, ZNF550, BICRA, TRO, MCL1, ZFP41, ZBTB5, RP5-1022E24.6, MTCL2, ZNF692, REPIN1, PTPN23, ZCCHC18, WIZ, FHDC1, SORBS3, NEK9, PIP5K1C, ZNF696, TMEM184B, MAN2C1,
FHIP1B, DDR1, COL1A1, ZNF142, ANO9, IL18BP, KRABD3, FSTL1, MIGA2, PBX2, ADAMTS13, YJEFN3, PPT2, NISCH, MC1R, SPEN, HNRNPDL, TRRAP, ARHGAP23, PIP4K2B, ABC7-42404400C24.1, MVB12B, TREX2, PHLDB1, LRRC4B,
PLCG1, PTGIS, COLQ, ATP13A1, ZNF862, AGRN, ZNF767P, CD27, GTF2IRD1, MTSS2, ZNF302, ADD1, TEN1-CDK3, PLEKHG4, ZNF865, LATS2, ANKRD52, TNFRSF25, USP2, MCM3AP, MAN2A2, CREBZF, MOSMO, BMP1, FAM193B,
SEMA4A, MBD6, PRDM2, CASKIN2, PLEKHG2, PPAN-P2RY11, TEPSIN, RP11-162P23.2, ATXN7L3, DLG5, CSNK1D, GORASP1, KHNYN, ARHGEF40, LZTS2, SPPL2B, ANKRD23, OR7E12P, SLC44A2, NEK3, FTCD, SRRM1, NLGN2, TNRC18, ALX3,
LRRC14, SLC45A4, TSSK4, LRP10, OTUD4, RP11-793H13.10, PRSS12, CICP14, KIF7, RBM6, TBKBP1, VPS26B, NOM1, TMEM63A, FBRS, EML3, SRCAP, GTF2I, ZNF384, SLC35E2B, KLHL17, CYP2D6, SSH3, ZNF418, SYNGAP1
